HOXA-AS3 (HOXA cluster antisense RNA 3)
Homo sapiens, LncTarD

Positively regulated targets (4):
- PDE5A (phosphodiesterase 5A): Pulmonary hypertension, ceRNA(miR-675-3p), cell growth(+);cell migration(+);apoptosis process(-); PMID 33687636
- LPCAT1 (lysophosphatidylcholine acyltransferase 1): Oral squamous cell carcinoma, ceRNA(miR-218-5p), cell proliferation(+); PMID 34698001
- BMP1 (bone morphogenetic protein 1): Hepatocellular carcinoma, ceRNA(miR-29c), cell proliferation(+);cell migration(+);cell invasion(+);MEK/ERK signaling pathway(+); PMID 30963785
- CDKN1B (cyclin dependent kinase inhibitor 1B): Atherosclerosis, ceRNA(miR-455-5p), cancer progression(+); PMID 32982172

Negatively regulated targets (2):
- MIR29C (microRNA 29c): Hepatocellular carcinoma, cell proliferation(+);cell migration(+);cell invasion(+);MEK/ERK signaling pathway(+); PMID 30963785
- SPNS2 (SPNS lysolipid transporter 2, sphingosine-1-phosphate): Colorectal cancer, ceRNA(miR-4319), cell cycle(-);cell proliferation(-);apoptosis process(+); PMID 34671931
